Compound: PD083117
Species: Homo sapiens
Database: Probes & Drugs

Targets (4):
- LCK (LCK proto-oncogene, Src family tyrosine kinase): biochemical pActivity 7.57
- MET (MET proto-oncogene, receptor tyrosine kinase): biochemical pActivity 6.39
- KDR (kinase insert domain receptor): biochemical pActivity 9.0
- TEK (TEK receptor tyrosine kinase): biochemical pActivity 5.8
